Organism: Homo sapiens
Source: Enrichr library UK Biobank GWAS v1
Set type: genes mapped to variants associated with a trait
Resource: https://www.ukbiobank.ac.uk/tag/gwas/

Genes (125):
AFF2, ARHGAP35, ARL1, ARL5B, ATRX, BCAN, BET1, BOD1L1, BRINP2, CACNG1, CASK, CBLN1, CD1D, CD244, CFAP68, CNTN5, CNTN6, CNTNAP5, CPXCR1, CTAGE1, CTNNA2, CYSLTR1, DAB1, DACH2, DAZL,
DENND2A, DIAPH2, DIAPH3, DIPK2B, DLL4, DSCAM, EGFLAM, EMC3, EOLA2, ERVV-2, FRS2, FSTL5, G2E3, GNG5, GPR101, GPR174, GRIK2, HERC2, HMCN1, HSD17B10, JRKL, KDM8, KHDRBS3, KLHL4, LINC02912,
LRRTM4, MACO1, MAGEE1, MAOA, MBNL1, MCTP2, MDFIC, MGAT4A, MGMT, MYL5, MYRIP, NAMPTP1, NDP, NEK6, NEXMIF, NPLOC4, NPY2R, NR4A2, NRXN1, OLA1, OSM, OTOR, PABPC5, PAG1, PAIP2B,
PARP11, PCDH11X, PCTP, PDGFD, PDZRN4, PEX26, PJA1, PLA2G4A, POU2AF1, POU3F4, PPM1H, PRL, PSMG3, PTPRU, PUF60, REEP1, RGS9BP, RNF26, RP1, SALL3, SDCCAG8, SDK1, SEL1L, SIAH3, SLC18A1,
SLC30A10, SLC39A11, SRSF3, STX7, SUCLG1, SUCLG2, SYT9, TAFA5, TBX22, TCP10L3, TDRD3, TENM3, TENT4A, TGIF2LX, THRB, TLE4, TMEM178B, TMEM185A, TNK2, TOX, TTLL7, UCMA, VGLL4, XKR4, ZCCHC12

Gene set: Left 6mm cylindrical power 5118 raw
